muscle cell fate specification (GO:0042694)
Caenorhabditis elegans, WormEnrichr library GO Biological Process AutoRIF

Set type: genes linked to the term through PubMed papers that mention both

Genes (41):
sax-7, unc-6, nmy-2, unc-40, sem-4, let-381, lin-28, cnd-1, sax-1, ceh-34, fos-1, skn-1, tbx-38, lin-12, unc-4, tbx-35, mex-6, egl-13, hsp-90, mex-3, unc-37, let-502, pha-4, mex-5, ceh-24,
vab-7, fozi-1, tbx-43, pos-1, mab-5, unc-3, unc-30, acr-5, hlh-8, pal-1, aha-1, lin-14, mls-1, egl-15, sem-2, ahr-1
